mmu-miR-466l-3p
Mus musculus, Enrichr library miRTarBase 2017

Set type: experimentally supported targets of a microRNA
Resource: http://mirtarbase.mbc.nctu.edu.tw/

Genes (124):
Tnfaip6, Id2, Hapln4, Srsf12, Lrrc71, Tlcd5, Chst15, Lrrc8a, Bub1, Rgs3, Paxbp1, Marchf5, Bcdin3d, Lin54, UGT2B7, Ifna4, Lyrm9, Atf7, Zbed6, Zfyve27, Prlr, Prrx1, Tamalin, ZNF384, Lhx6,
Piwil2, Il10, Nr2c1, Suz12, Zfp322a, Anln, Pfkl, Gas2l3, Rbm41, Xkr8, Tmc1, Pias1, S1pr5, CXORF21, Nnt, Elavl1, Pcdh20, Cecr2, Jmjd4, Igfbp3, Alkbh6, Rce1, Cysltr1, Tigd5, Fam91a1,
Mllt3, Tbx4, Pnpla3, Ehbp1, Tmc8, Gpr3, Rcor3, Tmem278, ZNF169, Ing3, Slitrk2, Cxadr, Trak2, Ipcef1, Ntrk3, Cpeb1, Sec23ip, Tmprss11f, C16ORF91, Cdc14b, Hoxc4, Slc35a3, Zbtb6, Ikzf5, Pik3r1,
Slc22a15, Dcaf1, Tmem167, Slc25a5, Slc1a7, Slc9d1, Eno2, ZNF546, Maff, Nell2, Nfkbia, Parvb, C1ORF74, Arid4b, Tbx2, Fgf16, Trhr, Homer2, Ube2j2, Slc35d2, ZNF3, Pacc1, Camsap2, Tlcd4, Rccd1,
Ogdh, Plce1, B3gat1, Erich1, H1f3, Padi2, Cbx3, Tet3, Mpped2, Golt1a, Osgin2, Krt20, Slc7a11, Suv39h2, Arhgap11a, Jmjd1c, Actr10, Ttc14, ZNF565, Nlgn1, Gmeb1, Atp10a, Znrf1, Ccdc121
